GO term: kynureninase activity
Species: Caenorhabditis elegans
Database: Gene Ontology annotations
Description: Catalysis of the reaction: L-kynurenine + H2O = anthranilate + L-alanine + H+. Also acts on 3'-hydroxykynurenine and some other (3-arylcarbonyl)- alanines.
Identifier: GO:0030429
Parent terms: is a hydrolase activity, acting on carbon-carbon bonds, in ketonic substances
Aspect: molecular function
Evidence codes: IBA biological aspect of ancestor; IEA electronic annotation

Genes annotated directly (1):
- kynu-1 (Kynureninase): enables, IEA; IBA
